Compound: bicuculline
Species: Homo sapiens
Database: Probes & Drugs

Targets (5):
- CYP3A4 (cytochrome P450 family 3 subfamily A member 4): biochemical pActivity 5.9
- GABRA1 (gamma-aminobutyric acid type A receptor subunit alpha1): biochemical pActivity 5.34
- GABRA2 (gamma-aminobutyric acid type A receptor subunit alpha2): biochemical pActivity 5.73
- GABRA5 (gamma-aminobutyric acid type A receptor subunit alpha5): biochemical pActivity 5.35
- GABRA3 (gamma-aminobutyric acid type A receptor subunit alpha3): biochemical pActivity 5.55
